Organism: Mus musculus
Source: Alliance of Genome Resources disease annotations
Evidence codes: IEA electronic annotation

Associated genes (1):
- Lman2l (lectin, mannose-binding 2-like): implicated via orthology, IEA based on LMAN2L (Hsa)

Disease: autosomal recessive intellectual developmental disorder 52
An autosomal recessive intellectual developmental disorder that has material basis in homozygous mutation in the LMAN2L gene on chromosome 2q11.
Identifier: DOID:0081215
Synonyms: intellectual disability, autosomal recessive 52; mental retardation, autosomal recessive 52; MRT52
Parent terms: is a autosomal recessive intellectual developmental disorder
